GO term: maintenance of location in cell
Species: Rattus norvegicus
Database: Gene Ontology annotations
Description: Any process in which a substance or cellular entity, such as a protein complex or organelle, is maintained in a specific location within, or in the membrane of, a cell, and is prevented from moving elsewhere.
Identifier: GO:0051651
Parent terms: is a cellular process; is a maintenance of location; part of cellular localization
Child terms with annotated genes: maintenance of protein location in cell (60); maintenance of organelle location (35); maintenance of protein complex location in cytoplasm (1)
Aspect: biological process
Evidence codes: ISO sequence orthology

Genes annotated directly (1):
- Apoe (apolipoprotein E): acts upstream of or within, ISO

Further genes annotated to more specific terms (96):
Park7, LOC134483481, Pgr, LOC134483117, LOC134483598, Akap9, Hnrnpu, Syne1, Kdelr3, Morc3, LOC134483124, LOC134483161, Fkrp, Sp100, Cog7, Ccdc88a, Atp2a1, Sorl1, Insig1, LOC134483257, Skp1, Hk1, Rer1, Hspa5, LOC134483148,
Golph3, Akt1, Spout1, Tspo, LOC134483149, LOC134483147, Sirt1, LOC134483490, LOC134483601, Aspm, Hk2, Topors, Arhgap21, Sun1, Supt7l, Dbn1, Mdfi, Kdelr2, LOC134483182, LOC134483184, Frey1, Kdelr1, LOC134483256, Pml, Rangap1,
Cd4, Txn1, Tacc3, LOC134483230, Mprip, Taf3, LOC134483125, AABR07005775.1, Rit2, LOC134483489, Ank3, Tmed2, Taf8, LOC134483577, Nr5a1, Cav1, Uvrag, Pink1, Grk2, Insig2, Arl2, Erlec1, Tbccd1, LOC134483586, Polr2m,
Os9, Gja1, LOC134483217, Hdac3, Cdk5, Srgn, LOC134483171, Arl2bp, Sun2, LOC134483213, Pkp2, Grik5, LOC120102490, Fam76b, LOC134483254, Bbs4, Pafah1b1, Gpsm2, Sufu, Adcy6, Bard1
